# axonemal dynein complex (GO:0005858)

Organism: Drosophila melanogaster
Source: FlyEnrichr library GO Cellular Component 2018
Set type: genes annotated to a Gene Ontology cellular component

Genes (28):
- CG10822 (uncharacterized protein)
- CG10834 (uncharacterized protein)
- CG10859 (uncharacterized protein)
- CG13930 (uncharacterized protein)
- CG1571 (uncharacterized protein)
- CG16837 (uncharacterized protein)
- CG31275 (uncharacterized protein)
- CG3339 (uncharacterized protein)
- CG9313 (uncharacterized protein)
- Dhc1 (Dynein heavy chain 1)
- Dhc16F (Dynein heavy chain at 16F)
- Dhc36C (Dynein heavy chain at 36C)
- Dhc62B (Dynein heavy chain at 62B)
- Dhc93AB (Dynein heavy chain at 93AB)
- Dhc98D (Dynein heavy chain at 89D)
- Dic61B (Dynein intermediate chain at 61B)
- Dnah3 (dynein, axonemal, heavy chain 3)
- Dnai2 (dynein, axonemal, intermediate chain 2)
- Dnali1 (Dynein axonemal light intermediate chain 1)
- kl-2 (male fertility factor kl2)
- kl-3 (male fertility factor kl3)
- kl-5 (male fertility factor kl5)
- ODA-Dnal1 (Outer dynein arm dynein axonemal light chain 1)
- robl (roadblock)
- robl22E (robl22E)
- robl37BC (robl37BC)
- robl62A (robl62A)
- robls54B (roadblock similar 54B)
